# GO0006281 dna repair

Organism: Homo sapiens
Source: miEAA, miRWalk GO mature

microRNAs (184):
hsa-miR-129-2-3p, hsa-miR-423-5p, hsa-miR-194-5p, hsa-miR-106b-5p, hsa-miR-625-5p, hsa-miR-181c-5p, hsa-miR-374a-5p, hsa-miR-3200-3p, hsa-let-7c-5p, hsa-miR-31-5p, hsa-miR-339-5p, hsa-miR-149-5p, hsa-miR-21-5p, hsa-miR-130b-5p, hsa-miR-423-3p, hsa-miR-504-5p, hsa-miR-505-3p, hsa-let-7e-5p, hsa-miR-216a-5p, hsa-miR-222-3p, hsa-miR-877-5p, hsa-miR-32-5p, hsa-miR-106a-5p, hsa-miR-320a-3p, hsa-miR-103a-3p,
hsa-miR-376a-3p, hsa-miR-342-3p, hsa-miR-146a-5p, hsa-miR-766-3p, hsa-miR-27b-3p, hsa-miR-212-3p, hsa-miR-125a-5p, hsa-miR-101-3p, hsa-miR-191-5p, hsa-miR-181d-5p, hsa-miR-1301-3p, hsa-miR-1-3p, hsa-miR-590-3p, hsa-miR-331-3p, hsa-miR-29a-3p, hsa-miR-769-5p, hsa-miR-155-5p, hsa-miR-15a-5p, hsa-miR-130b-3p, hsa-let-7a-5p, hsa-miR-17-3p, hsa-miR-335-5p, hsa-miR-935, hsa-miR-521, hsa-miR-215-5p,
hsa-miR-940, hsa-miR-99a-3p, hsa-miR-122-5p, hsa-miR-885-5p, hsa-miR-203a-3p, hsa-let-7e, hsa-miR-128-3p, hsa-miR-183-5p, hsa-miR-324-5p, hsa-miR-34c-5p, hsa-miR-20a-5p, hsa-miR-30c-5p, hsa-miR-941, hsa-miR-340-5p, hsa-miR-342-5p, hsa-miR-424-5p, hsa-miR-99b-3p, hsa-miR-182-5p, hsa-miR-23a-3p, hsa-miR-375-3p, hsa-miR-16-5p, hsa-miR-1245a, hsa-miR-19b-3p, hsa-miR-302d-3p, hsa-miR-100-5p,
hsa-miR-425-5p, hsa-miR-217-5p, hsa-miR-598-3p, hsa-miR-186-5p, hsa-miR-615-3p, hsa-miR-101-5p, hsa-miR-23b-3p, hsa-miR-497-5p, hsa-miR-25-3p, hsa-miR-125b-5p, hsa-miR-124-3p, hsa-miR-874-3p, hsa-miR-10a-5p, hsa-miR-26a-5p, hsa-miR-26b-5p, hsa-miR-324-3p, hsa-miR-1296-5p, hsa-miR-18a-5p, hsa-miR-148b-3p, hsa-miR-96-5p, hsa-miR-361-5p, hsa-miR-449b-5p, hsa-miR-484, hsa-miR-455-3p, hsa-miR-92b-3p,
hsa-miR-148b-5p, hsa-miR-449a, hsa-miR-296-3p, hsa-miR-9-5p, hsa-miR-142-3p, hsa-miR-1226-3p, hsa-miR-92a-3p, hsa-miR-652-3p, hsa-miR-744-5p, hsa-miR-197-3p, hsa-miR-196a-5p, hsa-miR-378a-5p, hsa-let-7f-5p, hsa-miR-373-3p, hsa-miR-346, hsa-miR-877-3p, hsa-miR-27a-3p, hsa-miR-454-3p, hsa-miR-30a-5p, hsa-miR-30c-2-3p, hsa-miR-326, hsa-miR-92a-1-5p, hsa-miR-421, hsa-miR-671-5p, hsa-miR-30b-5p,
hsa-miR-17-5p, hsa-miR-1287-5p, hsa-miR-99b-5p, hsa-miR-138-5p, hsa-let-7i, hsa-miR-320b, hsa-miR-134-5p, hsa-miR-361-3p, hsa-miR-141-3p, hsa-let-7b-5p, hsa-miR-192-5p, hsa-miR-99a-5p, hsa-miR-760, hsa-miR-25-5p, hsa-miR-505-5p, hsa-miR-34a-5p, hsa-miR-1268a, hsa-miR-10b-5p, hsa-miR-503-5p, hsa-miR-3144-3p, hsa-miR-28-5p, hsa-miR-345-5p, hsa-miR-663a, hsa-let-7d-5p, hsa-miR-18a-3p,
hsa-miR-708-3p, hsa-miR-15b-5p, hsa-miR-1229-3p, hsa-miR-29b-3p, hsa-miR-210-3p, hsa-miR-93-5p, hsa-miR-221-3p, hsa-miR-1225-3p, hsa-miR-769-3p, hsa-miR-378a-3p, hsa-miR-132-3p, hsa-miR-30e-5p, hsa-miR-98-5p, hsa-miR-1260b, hsa-miR-224-5p, hsa-miR-148a-3p, hsa-miR-24-3p, hsa-miR-1180-3p, hsa-miR-328-3p, hsa-miR-187-3p, hsa-miR-943, hsa-miR-7-5p, hsa-miR-29c-3p, hsa-miR-181b-5p, hsa-miR-181a-5p,
hsa-miR-93-3p, hsa-miR-196b-5p, hsa-miR-223-3p, hsa-miR-199a-5p, hsa-miR-107, hsa-miR-33a-5p, hsa-miR-193b-3p, hsa-miR-708-5p, hsa-miR-185-5p
